G59
Homo sapiens, Harmonizome dataset Klijn et al., Nat. Biotechnol., 2015 Cell Line Gene Expression Profiles

cell line derived from brain (Klijn et al., Nat. Biotechnol., 2015)

Set type: cell line
Association: gene-cell line associations by differential expression of gene across cell lines
Measurement: gene expression by RNA-seq

High expression (666):
CREB3L1, EEF1AKMT3, COPS8, METTL1, MARCHF9, BET1L, SNED1, ZNF503, RCN3, MN1, CTDSP2, CDK4, TSPAN31, COL16A1, CYP27B1, SOCS5, HOXB3, NIPAL3, KIF5A, TSFM, SERPINH1, NAGK, MIRLET7BHG, METRNL, NXN,
CEP89, PCOLCE-AS1, PCOLCE, WASHC2A, RRBP1, PLXDC1, RPLP0P2, CNPY4, NFIX, BDNF-AS, AHRR, C3orf18, LIAT1, P3H1, CBLB, MAP7D1, AVIL, ROBO3, LTK, LRP5L, BDNF, POLR3D, SNX21, LOC100506990, SERTAD2,
SLC35E4, NDEL1, ZSCAN20, CDC25B, COL6A2, C1R, COL1A1, HCN2, SCG5, EFEMP2, MED16, CEP164, MFAP4, ADGRA2, SRSF4, FKBP7, LOC100507071, MIR4800, FHIP2B, SEC24D, PMM1, SLC9A5, ANKRD13C, ENTPD4, HSPB6,
RBFOX2, WFDC21P, PRKCSH, LRRC74BNL, FLT3LG, RAB3IL1, PLPP3, MAGED1, LIN7B, LRRN4CL, LOC100129033, RND3, COL5A1, MIDN, MIR637, MAPK7, RAB11FIP5, RRAGC, ZBTB17, DUSP18, VAMP5, CSF1, EMC1, FBLN1, RANGAP1,
IRS1, SBF2, MMP19, LOX, SH3BGRL3, TBC1D25, RNH1, WASH2P, PCDHGB7, BMERB1, P4HA2, FDX2, FLCN, P3H3, TP53I11, MXD4, CERCAM, PCDHGC3, JUN, TPM4, VASN, CACNA1C, DDR2, COL6A1, NEK10,
CCDC14, GORAB, ASAP3, SCARF2, MRI1, KIF26B, KLHL17, MUM1, AMPD2, NUP50-DT, LMNA, PCDHGC5, MXRA8, ZNF133, CNTNAP1, CKAP4, RAB13, HEMK1, WIZ, NEXN-AS1, ZSWIM8, BACE1-AS, GLT8D2, PLPPR2, NUDT1,
GAS2L1, P2RX6, EVI5L, CALR, ZNF426, AGAP5, PCDHGC4, PCDHGA10, RUNX2, GMPPA, BMP1, NIM1K, PCDHGA5, ZSWIM8-AS1, HS6ST1, PCDHGA1, PCDHGB1, ARL10, PCDHGA9, PCDHGB3, DAPK3, PCDHGA4, ATP2B4, PCDHGA3, PCDHGB6,
PCDHGA8, PCDHGA6, LRP1, PCDHGA2, TMCO4, UAP1L1, WASH3P, ARID5B, PCDHGB2, TENT5B, RTL8B, TMED1, PLEKHG5, WASHC2C, PPP1R15A, PCDHGA7, PCDHGB4, ZC3H7B, PCDHGA12, FKBP14, AKIP1, FGFRL1, SEC31A, FOSL2, CLMP,
TRNAU1AP, CBARP, PHLDB1, SLC6A9, ZHX3, PCDHGA11, DCTN2, ARFGAP1, CRYBB2P1, B3GNT9, B4GALNT4, CCDC9, SEC24C, IQUB, CSGALNACT2, CYB5R3, BIRC2, EMILIN2, CHMP7, MIR324, BACE1, PCDHGB5, LGALS1, SYDE1, PANX1,
MROH8, KCTD15, CDH4, PIGK, MIR4743, CROCCP3, MAP3K20, LOC100652925, HDLBP, TSHZ1, DLGAP4, MTSS2, TGFBI, LMF2, PDLIM2, PODNL1, MINAR1, BRD4, PARP3, BBS9, ARL4D, MAP4, ZDHHC8, DYRK3, ALCAM,
SPOCD1, ARHGEF10, MIR22HG, KIF7, NEXN, MIR3618, ARMCX3-AS1, MIR22, FBXO24, LOC100131347, MIR1306, RAB23, CHPF2, SNX18, GOLGA2, DDX50, POLR1E, TRAPPC3, NT5DC2, SNORA61, PLD2, TSLIG3A, KLHL21, FBN1, SKI,
CEP250, D2HGDH, LOC646999, MIER2, B4GALT2, NAT9, PCNX2, P4HA1, SNORA16A, MYDGF, TNS1, MTMR9, MT1X, CALD1, RGS9BP, CNN2, PHRF1, CNOT12, EPN1, DGCR8, CD99, CACNA1A, ZNF513, S100A3, MAFG-AS1,
MIR4793, TEX28, NRSN2, SLC4A7, CCDC142, SPACA6, SRRM3, PLEKHF1, HECTD3, GLIPR2, TGFB1I1, C1S, GANAB, ANPEP, PLXNA3, MAMSTR, ACAP3, RN7SL1, CELSR3, C8orf58, SAXO2, COL5A3, CTIF, GGT7, SEPTIN11,
CHID1, FLNC, HNRNPA3P1, GNB1L, KCTD17, SNHG12, NRBP2, ATOH8, TMEM43, UVSSA, MICAL2, RGS12, YIF1A, APC2, EIF4EBP1, FAM156A, NUCB1, RIC8A, MPP3, SLC39A13, MECR, RN7SL2, PTPN23, DCDC2B, COX7A1,
CSPG4, YIPF2, FAM114A1, LZTR1, STX1B, SH3BP4, GPR62, FKBP9, MAP3K6, NLGN2, FASTK, PCBP4, LOC100130331, GAL3ST4, ADISSP, RAB2A, PNKP, MAP3K20-AS1, IER5L, KDELR3, EHD2, THAP8, TAF6, ZNF841, LOC407835,
FZD2, CIRBP-AS1, PLSCR3, LOXL2, U2AF2, PRR12, SOX12, MEX3D, GNAI2, TNFRSF19, SNX12, BMS1P4, ELFN2, SBNO2, FNDC5, PHF23, PPP2R5B, TNC, TENT5A, NCDN, ICAM5, GMPPB, GEM, STC2, TBC1D23,
LOC100507156, ANXA5, PCDHB10, CENPBD2P, LOC100506458, HCFC2, CPT1C, MXRA7, NUMBL, PKD1, KIF17, ANO8, TBC1D17, SH2D5, TSPAN10, VCL, DGCR6L, RCN1, COPZ2, POLR3A, TXLNA, SYT15, SOCS3, MIR1281, HOOK3,
PIAS3, SEC13, NBPF1, GYS1, RASAL2-AS1, NFATC4, DCTN1, MFAP2, NACAD, NANP, GCNT7, HMOX1, MIR3652, IGFBP4, DLG4, NCKAP5L, ARFGAP3, FSTL1, STT3A, NRBP1, THAP7-AS1, CCNL2, EMILIN1, FBXL12, PLOD1,
KRABD4, TNFRSF25, KCTD21-AS1, MAGED2, TRIM46, NBPF8, HSPB1, VEGFA, STAC2, SMTN, LOC644961, RUFY2, SPARC, ASB1, TTYH3, MIR639, PLIN3, RPL23AP7, HRH1, TMEM234, R3HCC1, TMEM256-PLSCR3, COPA, LAMP1, ENTPD6,
ATP8B2, MEGF6, TCF7, GPR176, MIR423, TMEM263, SCARA3, EVA1B, FAM149B1, ZNF335, THBS3, TEAD2, GLIPR1, FHAD1, TTN-AS1, DNAJB12, FTH1P3, IFT172, ZIC2, C11orf68, COL5A2, RTL8C, TNFRSF10C, GJA9, NPC1,
CLIC4, LOC100506544, ELOVL1, LLGL1, FLYWCH1, BNIP3L, MIR4722, FLRT1, PRRC1, TNS2, SMAD5-AS1, PLEKHO1, SMAP2, MAD1L1, TMEM39A, PTPN13, HCFC1R1, CCDC15, TMEM167B, SIPA1L2, ILK, LAPTM4A, SPEG, CALU, GABARAP,
SLC25A37, SNORD74, HAPSTR1, EXOC2, SUPT6H, ARMCX6, CCDC80, BAHCC1, NPIPA1, PPP1R12C, RPL23AP82, SCARNA17, WASHC1, FSIP1, ITGA5, LAMC1, ARHGAP1, ENDOV, ARMCX3, GLI1, QTRT1, PPP2CB, GPR161, CIRBP, ACOT8,
ZGPAT, PRRT2, PIANP, ADCY4, AP1M1, ZNF22-AS1, TRIP6, PI4KAP1, ANKFY1, SCP2, SYNC, CLIP3, NPIPA2, NTN1, CHD3, MTERF4, GPR68, ZNF699, LENG1, SMARCD3, SMAD7, KIDINS220, PLTP, NPIPA3, SAMD14,
LTBP1, TRIM3, AP2A1, XPO7, POFUT4, SNORD76, DAB2, C10orf88, PPP3CB, SAMD11, NUP210L, DPF1, MIR23AHG, CREB1, FAM87B, SIN3B, MYH9, ABCC4, SH3PXD2B, ITGA10, SNORD84, S1PR2, STEAP3, TMEM151A, TMEM240,
GGCX, CARS2, BOC, AP2M1, ZNF266, SZRD1, CXXC5, DCHS1, FKBP10, NNAT, TFE3, CBX8, SNTB2, PLCG1, RFX1, UBE2S, LOC155060, SGSH, TMEM200B, TP53TG5, ZNF286B, NFYA, ERLIN2, TBC1D20, HEG1,
CACNB1, FZD1, TAGLN, TRAPPC12, AUTS2, ENAH, LOC100506596, WNT5B, CLIP2, SORBS3, SLC26A6, DDAH2, ASAH2B, COLGALT1, RGL1, BAIAP2, CASS4, NKX3-1, SZT2, FSCN1, FZD7, CAMKK1, PLBD2, IFFO1, NXF1,
INAFM1, SNORD28, TENT5C, CPNE1, TCP11L2, YTHDF2, KLF4, CROT, RECK, ADCY9, OAF, SNORD14A, ZNF44, NPR2, TMEM59L, ARHGEF40

Low expression (735):
SFT2D1 KIF20B LIPA KLLN TAF7 MIS18BP1 RIOX1 PMAIP1 TPD52 STK26 INTU COX5A RNF149 CCNC REPIN1 EXO5 MCF2L2 ALDH5A1 IFIT5 PTPDC1 RGS10 RAB3IP ATAD1 MCM9 FGD4
REPS1 PDCD2 B4GALT6 NUP210 GATD3 FANCL PHF11 PTEN TM7SF3 STAMBPL1 SRSF8 FGFBP3 PHKA1 SNHG15 TEC LOC286190 CDRT4 GLCCI1 GCLC GDPGP1 DDX19B POC5 KLF11 FAHD2B PHF10
SPHAR LOC100506114 MAP3K21 USP3 IMP3 MRS2 SLC44A1 FBXO22 FBXO22-AS1 ANAPC1 ARAP2 UNG TMCC3 RND1 ZDHHC12 KLHL31 DCLRE1A LOC728613 TRAPPC10 TES MINPP1 NIPSNAP3B DNAH14 RHBDD1 SLC37A1 CWF19L1
PPP6C ZNF695 SNX10 NIPAL1 AMN SLC16A8 SLC25A27 AGAP11 ARPP19 ELOVL7 CHD7 NT5DC1 MRPL46 LRRC8B LACTB2 RAB4A SNX14 CDC42SE2 UBE2G2 DLG3 BLTP3A CFAP20DC ANGEL1 NFIA ENOSF1
ADIRF PDSS2 MIF4GD RUNDC3A ECHDC2 MFSD6 ALPK3 HMGN3 NFE2L3 CFAP206 C6orf163 DEPDC1B DPH6-DT PPM1H EXOC6 LOC283887 GKAP1 TMEM216 ADM2 TSPAN12 INTS14 ZNF816 RAB11A KIF16B FAM169A
FANCI SF3B5 COL4A4 LOC100506083 CIAO2A NSUN5 HAUS2 EFL1 VRK2 ETFA GCA KLHL26 LAMP3 GPR160 FECH C10orf95-AS1 ASB7 PIGP TVP23C KCNMB4 SLC39A8 BLM PLCG2 HERC6 LYN
LINC03124 F11R HAS3 HINT3 UNC79 TESMIN DHTKD1 RHOV LOC100506674 PICK1 ERICH6 MOAP1 ANKRD6 STXBP2 TVP23C-CDRT4 SNAPC5 SDHAP3 MELTF-AS1 SH3BGRL2 OCIAD2 ARIH1 MGAT4A TNFSF13B RAD51C LOC100507250
ITPR2 BRWD1 VPS29 MAP3K1 HYLS1 DIS3L HMGN3-AS1 RAPGEF5 ACTRT3 ICE2 PREP RNF32 PPHLN1 ABCA12 MORC3 MACIR HSD17B6 RIMKLA PKP4 HDDC3 HOXA-AS3 LRRC37A6P MIR600 ADGRG6 MCCC2
LRRC61 LCMT1 STAU2 ESR2 KIF21A PPP2R5A CREM ACSL3 ZSWIM5 HECA MRPL45 CNNM3 SACK1E AP1S3 LOC100507462 ST20-MTHFS RNF32-DT GOLGA7B ZNF219 FES NRDE2 MAML3 WAPL MAN2A2 MTHFS
AAGAB SAMD13 DENND2D NET1 CCDC28A POC1B B3GNT2 ZNF704 SRPK1 USP14 KCNE2 TRIM59 TMEM254 AHCY MDM2 ELAPOR2 ACTR3C SPECC1 GHITM SVIP DOCK5 SREK1IP1 C10orf95 PPCS MISO1
STRBP GPLD1 ZFHX2 GAREM1 PPCDC DCAF12 PCLO ADIRF-AS1 CNNM3-DT ZCCHC2 RNF207 FAHD2CP TNFRSF11A VAPA LRRC57 MCIDAS CREG1 LOC286367 AK7 NBEAL2 PAPSS2 SEC11A HACD3 TRAPPC13 LOC100289097
RPL36AL FRMD3 UBA6-DT CCDC148 CAMSAP3 DUSP2 RHBDF2 ENDOD1 TMEM135 MAD2L1BP CERS6 ABHD3 FAIM CLPX BICDL1 GALNT1 FRMD4B LOC729088 THUMPD2 LOC100506411 PNP RASSF3 ZFYVE19 ZNRF2 PSMB1
B4GALNT3 DCPH1 HDHD3 TMEM62 EHHADH-AS1 TMTC4 SSX2IP MBNL3 SLC18B1 PHLDA2 SPAG1 SYNGR2 ME1 ATG5 MYBPC2 CLUL1 DGKE EIF4EBP2 NDUFC1 NAPSA LOC100288846 LGALSL LOC100130547 SFT2D3 GSTZ1
PTRH2 PKIB TMEM33 FOXO1 ZNF296 MTFR2 USP6NL RFK ARHGEF19 HSPA4L GPD1 DIPK2A TBC1D30 SKIC8 C2orf92 KNSTRN PLEKHB1 SLC39A4 PARP8 RAPGEF1 SGK3 NFYB KIAA0040 CFLAR-AS1 SCAND2P
FZD6 PSMA3 PDS5A MYCBP NIPAL2 ZNF592 ICMT-DT TOB1-AS1 ALDH1A3 GPAT2 NR2F2 KIAA0319 PLS1 LOC100134091 ZNF620 GLUD1 PDE4D ARL5A NIF3L1 RALBP1 RAVER2 KDM3B CXADR MESD ADD3
TOMM6 DSG2 HMGA1 PHLPP1 SLC19A2 GYG1 CDC123 HSF2BP SULT1A1 CCT6B GGCT SLC35A1 MLLT3 PGM2 DKFZP586I1420 MGST2 OIP5 GATM FAM151A PAIP2 GDI2 PPP1CC TMEM106C USP3-AS1 MYL12B
RPS12 AQR KATNBL1P6 DENND11 PRRG4 TDRD7 CHAC2 PAK6 LIPH MYO6 LONRF3 SIGIRR DENND1B FBXL14 CHN2 FOXD2 KIAA1958 MRPS11 ABHD17B MDH1 FOXD2-AS1 ZDHHC11B BMP6 HOXA3 GJA9-MYCBP
GPBP1 MTX2 MAP7 SYCP2 EPM2A CHAF1B LRRK1 SACK1H CSNK1G1 MYLIP BRAP TUBGCP5 PRKAR1B LOC100506071 MRPS18A SEPSECS NDUFAF4 TRANK1 DLGAP1-AS1 JUP LAMA5 FRG1BP IGFBP2 C1orf226 COLEC11
GOLGA2P5 FAM241A THSD1 C5orf22 OSBPL9 AK9 ETF1 PDK3 ELOVL6 FBXL17 LOC145837 TTLL13 TRMT2B C17orf58 RPL4 SHOX2 GCOM1 HSP90AB1 LATS1 SLC25A5 TMEM192 TNFRSF10A NUDT5 PIK3AP1 ABRACL
PHIP GPI PDCD7 NDUFAB1 POLR2J3 ABLIM1 HAUS4 N4BP3 INO80C PWP2 DHRS13 DIP2B KCNMB3 PCBD2 C8orf44-SGK3 TOM1L1 JAGN1 LYSET EMC10 YBX2 NANOS1 CENPBD1P FMO5 FBXL4 CENPK
TIGD3 CCDC120 IDI1 IQANK1 LOC100287042 TYMS ACVR2B C15orf40 TNFRSF10A-DT PARD6B LRATD2 GPX3 HOXA5 GFM2 DIPK1B MACROH2A1 U2AF1 PGGT1B DYRK1A IRAK1BP1 STOX1 MMRN2 LYRM2 WTAP PLEKHA7
MAP2 ERMARD CNBP PARD6A PLPP6 STAG2 PRDX3 NIPA2 GDPD1 DICER1-AS1 JAK3 COX7A2 BIK SUMO3 SLC2A12 GOLPH3 PLAGL1 HTATIP2 YARS2 PTPN9 NRCAM KRT18 ZNF518A TMEM129 SRCIN1
GCH1 GUCY2C GLB1L2 ZDHHC21 RPS29 RPLP1 DUSP16 PPA1 HMCES FAM135A CFLAR RNF103 HMGCR NGRN GXYLT1 PCBP2 TRMT11 LGALS8 MCM3 NCOA7 SEC61A2 GLRX5 TOLLIP-DT B3GALT4 ISG20L2
PGAM5 CIPC GAB1 NAPG ST6GAL1 GALNT6 POLL EAF1 VTA1 MAP2K5 DDX59 PAOX ATP5F1C DCST1 SPMIP4 RSPH1 CHRNA5 TLCD4 VPS26C TMEM242 TBP RASGRP1 CCNE1 VPS33B TTC9
ASF1A WHAMM TMC6 LRRC56 DAPK2 SLC12A6 ARF2P AEN IRF5 DENND1C MTPAP MREG TMEM253 CLMN NOPCHAP1 RFFL SFXN4 MELTF SLC25A19 ATIC SELENOI EPC1 GREB1L PIGB SORBS1
SPTSSA HOOK1 ARHGAP27 RAMAC CCNB2 EGLN1 UBE2N NOS1AP NOP10 POLR1H UBE2B NT5M EEF1E1 CD164 OIP5-AS1 ARID3B RMND5A TBK1 FBXL19-AS1 CLTRN BTF3 PLAAT3 LLGL2 CHURC1-FNTB LINC01003
MRPL45P2 FBXO16 SYDE2 TYMSOS ADAM22 OLMALINC ZNF609 PPIL1 AMD1 TYSND1 PELI1 COX14 CIAPIN1 LIMK2 SCAPER PTGES3 ATG9B HHEX GALNT12 HCG11 KRAS POLR2I CYBA ZNF367 ETV7
RCN2 HPD SLC48A1 RESF1 FKBP5 BCAN C6orf136 CYRIB NOLC1 ATP11B F2RL1 NUP43 BRME1 PIAS1 TBC1D22B FAM174B EIF3J POLR2J2 ZFAND5 DONSON ASRGL1 UBE2E3 ANKH NDUFB5 TSPYL1
MRPS10 ZNF652 LMBR1 BTBD8 CYSTM1 WNK2 PRC1-AS1 COCH PIGC RHPN1 TLNRD1 CYSRT1 JCAD RRP1B MUC20 FAM222A C9orf163 SULT1A2 PRDM12 RRP1 RNF138 BCL2L11 C8G MCM3AP-AS1 SIRT5
PRELID3B MRPS7 ADCK2 PPP2R2D TGM1 FAM241B RNF10 MAPK13 UPK3BL1
